regulation of TORC1 signaling (GO:1903432)
Drosophila melanogaster, FlyEnrichr library GO Biological Process 2018

Set type: genes annotated to a Gene Ontology biological process

Genes (30):
Tsc1 Rbf Rheb Sec13 ci wcy Pi3K92E gig Cdk4 Lamtor1 E2f1 Lamtor5 Nprl2 hppy RagA-B smo mio CycD Nprl3 melt Akt Wdr24 Sesn wrd RagC-D
Nup44A AMPKalpha Iml1 InR Pten
